Organism: Homo sapiens
Source: Harmonizome dataset TargetScan Predicted Nonconserved microRNA Targets
Set type: microRNA
Association: target gene-microRNA associations predicted using nonconserved miRNA seed sequences
Measurement: association by computational motif search

Genes (420):
UTP3, ZNF695, USP43, TYW5, EAF2, EPB41, CNST, DPH7, SLC9C1, CDK2AP1, ZNF527, OCA2, TRIM45, KRTAP4-8, WDR72, SULT1E1, KRTAP4-11, MYF5, PARD6G, IL7, CCDC34, MEAK7, TBC1D3, ZDHHC21, UFL1,
CMTM8, NOA1, TIMMDC1, ANKRD7, GNPAT, EIF5A2, APOBEC3B, APOBEC3A, BLTP3A, DHFR, TBC1D3C, TBC1D3F, FAM114A2, TBC1D3H, PAPSS2, HSPA14, TBC1D3B, PDLIM5, TKTL2, SOX18, NECAB1, NADK, TSPAN19, TRIM5, SYCP2L,
TMEM242, SLC35G1, MEPE, RO60, GCFC2, SLC25A17, TUBE1, TMOD3, C6orf58, DCTN6, ZNF77, PRDX1, PDK1, BRWD1, SPOCK3, CDKN1C, CDK1, PRKACB, SLC35F6, MTM1, STK17A, KRTAP4-5, TRIM49, SNRPGP15, RAB3IP,
TMEM170A, PTGER3, TRIM49C, PLEKHA5, SHOC1, HECTD2, KLF3, DSG3, PCDH11X, COL11A2, GXYLT1, BAAT, PHF21B, CCNG2, SMC6, PIGW, ZBTB49, AGTPBP1, FBXL4, ELMOD2, CCDC80, STMND1, RPRD2, SLC22A4, FTSJ1,
ANGPTL3, ZMYND8, ZNF507, RPS6KL1, SGO1, ZFP1, STOX1, APOO, HLA-G, EBF1, CYP3A5, NECTIN1, CEP20, TRAPPC12, RBMXL1, HRNR, TESPA1, DNAJA3, UPF3A, FAM174A, HDAC2, CCNK, FRG2, TMEM14B, CHAD,
HSD17B12, DPH6, TSPAN6, BRAT1, MOB3B, UBXN8, TAF1A, ITGA1, EFR3A, CHSY3, TRMT5, SESN1, CASP6, WDR26, BIRC3, EXOC1, VPS13B, TAF1, RBM7, SNRPE, PTPRC, SYCP3, VGLL3, TIGAR, ADGRG7,
FHL5, CSTA, CCDC39, CALU, PPBP, PJA2, WDR44, KLF5, AEBP2, ZNF879, MATCAP2, FBXL3, PRDM2, ZNF425, DCLRE1B, BOLL, CENPK, TMEM161B, PPDPFL, ZNF286A, SHPRH, KCNJ16, IFNG, PDGFC, USP48,
SLC20A2, RAB14, CCT5, ZNF334, ZNF461, CXCR4, DKK3, TXNDC17, ITGB8, CYYR1, PRLHR, ERICH3, SOX15, DYTN, BTLA, GLRA3, ZC3HC1, ATF7IP2, PCDH18, KLC1, C8orf76, CDKN2AIP, RFK, LRRC34, PCDHB15,
ST7L, DYRK4, ZFR, OMD, CGGBP1, BCL2L11, ZNF302, CLCA2, KCTD8, AK9, F2R, RFC5, BAGE, FPGT, LTO1, ZKSCAN3, ABCE1, CHIC2, KCNV1, GADD45A, CYP2C8, DIPK2B, FNBP4, UTP15, SSMEM1,
VPS13A, LBR, PMPCB, ZNF318, TRMT13, RNF213, KLHL42, FRG2C, LINC02915, PHAF1, PAH, RASSF5, BMP5, RAB29, MTREX, FAM135A, METTL6, CPOX, IFT54, TMEM252, KDELR3, N4BP2, ING1, ZNF700, COG7,
ENPP3, SLC12A6, SLC26A4, B4GALT6, DACH1, TCF24, TBX18, ECT2, MYOT, KANK1, RNF38, CAPZA1, SUSD5, DNAJA2, DPP4, NEUROD6, LOC100505549, RNFT1, DHFR2, TFDP2, NEBL, SLITRK1, RFPL1, SKP1, CNTN3,
ATF2, BANK1, MITD1, TRAK1, BIRC6, ZNF595, ACTL6A, DISC1, ITGB1, NFE2L3, CCSER1, STAU2, SFPQ, CCDC112, SYTL2, MBNL3, GSPT2, CARD11, VAV3, FAM217B, ZNF571, ZNF90, PARP9, LTV1, HDHD2,
SEMA3D, MDC1, APPL1, CNOT6L, B3GNT5, SLC16A4, CYP39A1, APAF1, TMEM209, PAK5, SCAI, RFPL2, SECISBP2L, MIER1, SMPDL3A, PEX2, MLLT3, MATN3, ARHGAP5, SF3A1, EI24, KYAT3, TEX261, TMEM87A, SLC35F1,
IDI1, STEEP1, NKRF, CHSY1, TRMT9B, RNF133, MINDY2, AK7, NOM1, ACSL3, ZNF37A, PREPL, ZNF80, LNX1, AP1S3, MOXD1, LEPR, SPICE1, JMJD1C, RAB6D, LZTFL1, FBLN1, NWD2, TCAF1, RGPD4,
RHOQ, DYDC2, DSN1, SYNJ1, RALGPS2, HOXA2, SMARCAD1, GSTA4, PMAIP1, CXADR, ZBTB6, ATAD2, ZNF492, STARD3NL, FH, DDX20, CLCN5, ZNF493, FAM8A1, STX17, PPP4R1, GNE, C11orf71, SHTN1, PSMA1,
HACE1, CEP41, SPIN1, SETX, CCPG1, AGA, RIMOC1, PPM1A, SLC30A5, C1QTNF7, LMBR1, YOD1, GNL3, ZNF91, SPRTN, IYD, SNAPC1, COL4A4, RBM26, ALG10B, ENO4, ADAM18, APCS, SPRY1, SYCP2,
ZNF572, ATM, FMO5, ZNF23, HPGD, GRIN2A, VPS26B, YTHDF1, DYNC2H1, DSG2, ZC2HC1A, UBD, SLC12A8, OSGIN2, PAQR3, TBC1D23, DBX2, TMPO, THAP2, TDRD9

Set: hsa-miR-374c
Link: http://www.targetscan.org/cgi-bin/targetscan/vert_70/targetscan.cgi?mirg=hsa-miR-374c
